TORC1 complex (GO:0031931)
Homo sapiens, miEAA, GO Annotations indirect mature

microRNAs (29):
hsa-miR-155-5p, hsa-let-7c-5p, hsa-miR-497-5p, hsa-miR-196b-5p, hsa-miR-4326, hsa-miR-224-5p, hsa-miR-744-5p, hsa-miR-496, hsa-miR-98-5p, hsa-miR-3188, hsa-miR-99a-5p, hsa-miR-1-3p, hsa-miR-125a-5p, hsa-miR-101-3p, hsa-miR-27b-3p, hsa-miR-100-5p, hsa-miR-30a-5p, hsa-miR-218-5p, hsa-miR-193a-5p, hsa-miR-199a-3p, hsa-miR-144-3p, hsa-miR-181b-5p, hsa-miR-128-3p, hsa-miR-99b-5p, hsa-miR-373-3p,
hsa-miR-16-5p, hsa-miR-520c-3p, hsa-miR-27a-3p, hsa-miR-93-5p
